# flocculation: decreased

Organism: Saccharomyces cerevisiae S288C
Source: Saccharomyces Genome Database phenotype annotations

Adhesion and aggregation of cells in liquid culture to produce clumps of cells.

Genes whose perturbation gives this phenotype (5):
- FLO11 (Flo11p): null, classical genetics PMID:18001350; null, classical genetics, YP-GAL (2% galactose), ~1.5-fold defect in forming clusters of adherent flocs in liquid and the sfg1 flo11 double mutant ha PMID:32665277; reduction of function, classical genetics PMID:34467855
- RGA1 (GTPase-activating protein RGA1): null, classical genetics PMID:23284084
- AMN1 (Amn1p): null, classical genetics PMID:23284084
- SFG1 (Sfg1p): null, classical genetics, YP-GAL (2% galactose), defect in forming clusters of adherent flocs in liquid; the sfg1 flo11 double mutant has a more seve PMID:32665277
- FLO1 (flocculin FLO1): null, classical genetics, decreased co-flocculation with the yeasts H. opuntiae, H. uvarum, and M. fructicola PMID:26317200
